Gene list: Fanconi like syndrome
Species: Homo sapiens
Database: Enrichr library Rare Diseases AutoRIF ARCHS4 Predictions
Set type: genes associated with a disease
Resource: https://amp.pharm.mssm.edu/geneshot/

Genes (200):
SERINC2, TMBIM1, KHNYN, MYO1C, TMEM63B, NFKB2, S100A6, MYH9, MYO1D, SUPT6H, KRT7, PACSIN2, JUP, DNM2, MMP14, ELF4, STAT3, CTSZ, NDST1, LAD1, CLCF1, OGDH, ACTN4, DSP, CHMP4B,
ESRRA, SLCO4A1, KLF5, PPARD, DLST, KDM5C, SNX9, NDRG1, APLP2, KRT6B, AHNAK, MGAT1, EPAS1, MBD2, BCL3, UPF1, GJB6, MAPKAPK2, WDR1, FOSL2, GPR107, CDC42BPB, ZDHHC5, SEC61A1, TGOLN2,
METRNL, RNF19B, UBE2Z, TFE3, UBR4, MICALL1, ANO6, ZC3H12A, RIPK1, SPRR2E, LRP10, B4GALT5, LYPD3, NFE2L2, ST14, CEBPB, KIF1C, LITAF, PERP, LMNA, ICAM1, CTNNA1, TRIP10, CPD, CYFIP1,
ITPR3, APH1A, STK24, FAM120A, HCAR2, INF2, GNS, TRAPPC10, TRIM29, KRT6C, PSAP, NOTCH2, IL1RN, TPCN1, HDLBP, TNFAIP2, LAMP1, SBNO2, EIF4G1, SRC, CTNND1, HELZ2, ITGA3, PLAUR, GRN,
SLK, TRIM25, BLTP2, PFKFB3, GANAB, ITPKC, PLEKHM2, IL36G, MAP2K3, OGFR, ECE1, AMPD3, RAB7A, IQGAP1, TICAM1, MGAT4B, PIM3, CLPTM1, IFFO2, NOP9, PKP3, FLNB, SDF4, ATP1A1, IER3,
SPSB1, PTPN1, SPRR1B, MYOF, TRIP12, TNIP1, IL13RA1, UBE3C, SNX33, PDCD6IP, FLII, KIF13A, TPD52L2, MVP, IL36RN, LASP1, SGMS2, IGF2R, S100A11, NUCB1, TLN1, ARHGEF11, PPIF, CAPN2, LRRC59,
ANXA11, SDC1, NFE2L1, MYO9B, RRBP1, VASP, PLXNB2, NIBAN2, ISY1-RAB43, CXCL8, PXN, GRINA, NFKB1, TJP2, MFN2, MYO1E, SPRR2B, TMEM127, CNOT12, SQOR, SLC39A7, SZRD1, CCRL2, EHBP1L1, PICALM,
PLCB3, CAPNS1, HEXB, IRAK2, GJB2, KCNQ1, ADAM9, ACSL1, RAB35, FURIN, EHD1, ATP13A3, LIMK2, CLTB, SQSTM1, ABCC1, MINK1, CAPN1, NIPAL4, ESYT2, N4BP1, TBC1D2, SDC4, SOCS3, PARP4
